Inosine-5'-monophosphate dehydrogenase 1 (IMPDH1)
Therapeutic Target Database, successful target

Gene: IMPDH1
Synonyms: Superoxide-inducible protein 12; SOI12; Probable inosine-5'-monophosphate dehydrogenase IMD1; NAD-dependent inosine monophosphate dehydrogenase; Inosine dehydrogenase; IMPDH-I; IMPDH 1; IMPDH; IMPD1; IMPD 1; IMPD; IMP dehydrogenase 1; IMP dehydrogenase
Class: CH-OH donor oxidoreductase
EC number: EC 1.1.1.205
Function: Could also have a single-stranded nucleic acid-binding activity and could play a role in RNA and/or DNA metabolism. It may also have a role in the development of malignancy and the growth progression of some tumors. Catalyzes the conversion of inosine 5'-phosphate (IMP) to xanthosine 5'-phosphate (XMP), the first committed and rate-limiting step in the de novo synthesis of guanine nucleotides, and therefore plays an important role in the regulation of cell growth.

Drugs by highest clinical status
Approved: Mizoribine (inhibitor); Ribavirin (inhibitor); Tiazofurin (inhibitor); Mercaptopurine (inhibitor); Merimepodib (inhibitor)
Phase 3: Viramidine (inhibitor)
Phase 2: VX-944 (inhibitor)
Patented: VX-148 (inhibitor); PMID28074661-Compound-US20100022547C81 (inhibitor); PMID28074661-Compound-US20120264760C80 (inhibitor); Carbamide derivative 9 (inhibitor); Carbamide derivative 7 (inhibitor); PMID28074661-Compound-US20100022547C88 (inhibitor); PMID28074661-Compound-US20100022547C82 (inhibitor); Mycophenolic acid/nucleotide derivative 10 (inhibitor); Urea and carbamate bioisostere derivative 7 (inhibitor); Urea and carbamate bioisostere derivative 18 (inhibitor); Mycophenolic acid/nucleotide derivative 11 (inhibitor); PMID28074661-Compound-US20120264760C82 (inhibitor); Quinazolinone derivative 2 (inhibitor); PMID28074661-Compound-US20120264760C87 (inhibitor); Urea and carbamate bioisostere derivative 11 (inhibitor); PMID28074661-Compound-US20100022547C80 (inhibitor); Urea and carbamate bioisostere derivative 6 (inhibitor); Carbamide derivative 4 (inhibitor); Carbamide derivative 6 (inhibitor); PMID28074661-Compound-US20120264760C88 (inhibitor); Quinolone derivative 1 (inhibitor); Urea and carbamate bioisostere derivative 16 (inhibitor); PMID28074661-Compound-WO2009018344C78 (inhibitor); Carbamide derivative 8 (inhibitor); Mycophenolic acid/nucleotide derivative 4 (inhibitor); Mycophenolic acid/nucleotide derivative 8 (inhibitor); Mycophenolic acid/nucleotide derivative 2 (inhibitor); PMID28074661-Compound-US20128202889C90 (inhibitor); Urea and carbamate bioisostere derivative 2 (inhibitor); PMID28074661-Compound-US20100022547C86 (inhibitor); PMID28074661-Compound-US20120264760C86 (inhibitor); Mycophenolic acid/nucleotide derivative 12 (inhibitor); PMID28074661-Compound-US20100022547C87 (inhibitor); Mycophenolic acid/nucleotide derivative 6 (inhibitor); Carbamide derivative 5 (inhibitor); Urea and carbamate bioisostere derivative 9 (inhibitor); Mycophenolic acid/nucleotide derivative 9 (inhibitor); Carbamide derivative 11 (inhibitor); Quinazolinone derivative 1 (inhibitor); Urea and carbamate bioisostere derivative 5 (inhibitor); Mycophenolic acid/nucleotide derivative 1 (inhibitor); Mycophenolic acid/nucleotide derivative 5 (inhibitor); Carbamide derivative 10 (inhibitor); PMID28074661-Compound-US20169447134C85 (inhibitor); PMID28074661-Compound-US20120264760C83 (inhibitor); Urea and carbamate bioisostere derivative 4 (inhibitor); Urea and carbamate bioisostere derivative 10 (inhibitor); PMID28074661-Compound-WO2009018344C79 (inhibitor); Urea and carbamate bioisostere derivative 15 (inhibitor); PMID28074661-Compound-US20120264760C81 (inhibitor); Mycophenolic acid/nucleotide derivative 7 (inhibitor); Urea and carbamate bioisostere derivative 3 (inhibitor); PMID28074661-Compound-US20158969342C84 (inhibitor); Urea and carbamate bioisostere derivative 13 (inhibitor); PMID28074661-Compound-US20100022547C83 (inhibitor); Mycophenolic acid/nucleotide derivative 3 (inhibitor); Urea and carbamate bioisostere derivative 14 (inhibitor)
Withdrawn from market: Phenacetin (inhibitor)
Investigative: Selenazofurin (inhibitor); TAD (inhibitor); 6-Cl-IMP (inhibitor); Inosinic Acid (inhibitor)
